# histone H2A ubiquitination

Organism: Homo sapiens
Source: miEAA, miRPathDB GO Biological process mature

microRNAs (23):
hsa-miR-559, hsa-miR-548ad-5p, hsa-miR-548ak, hsa-miR-548as-5p, hsa-miR-548o-5p, hsa-miR-548i, hsa-miR-548h-5p, hsa-miR-548ap-5p, hsa-miR-548d-5p, hsa-miR-548b-5p, hsa-miR-548ab, hsa-miR-548j-5p, hsa-miR-548a-5p, hsa-miR-548ay-5p, hsa-miR-548am-5p, hsa-miR-548y, hsa-miR-548aq-5p, hsa-miR-548c-5p, hsa-miR-548ar-5p, hsa-miR-548ae-5p, hsa-miR-548bb-5p, hsa-miR-548w, hsa-miR-548au-5p
